ovary mature follicle
Mus musculus, Alliance of Genome Resources curated wild-type expression

Identifier: EMAPA:30777
Parent terms: is a ovary antral follicle
Child terms with annotated genes: oocyte of mature follicle (9); germinal cell of mature follicle (11)
Aspect: anatomical structure

Genes expressed here (8):
- Arid3a (AT-rich interaction domain 3A): (TS28, RNA in situ)
- Bicc1 (BicC family RNA binding protein 1): (TS28, RNA in situ) PMID:11231089
- Dnmt1 (DNA methyltransferase 1): (TS28, RNA in situ) PMID:9794235
- Kit (Kit proto-oncogene receptor tyrosine kinase): (TS28, RNA in situ) PMID:1699718
- Lgr5 (leucine rich repeat containing G protein coupled receptor 5): (TS28, RNA in situ) PMID:9920770
- Mamld1 (mastermind-like domain containing 1): (TS28, RNA in situ) PMID:17086185
- Tdg (thymine DNA glycosylase): (TS28, RNA in situ) PMID:9794235
- Usp9x (ubiquitin specific peptidase 9, X chromosome): (TS28, RNA in situ) PMID:14516667; (TS28, immunohistochemistry) PMID:14516667

Further genes annotated to more specific terms (17):
Cnih1, Folr1, Yap1, Rif1, Mir155, Slc19a1, Cpt1b, Wt1, Ghr, Smad2, Bcl2, Folr2, Nlrp14, Nr6a1, Ddx4, Sebox, Ric8a
